# persistent Mullerian duct syndrome

Organism: Mus musculus
Source: Rat Genome Database disease ontology annotations
Evidence codes: IAGP association of genotype and phenotype; ISO sequence orthology

A pseudohermaphroditism that is characterized by the persistence of Mullerian duct derivatives (i.e. uterus, cervix, fallopian tubes and upper two thirds of vagina) in a phenotypically and karyotypically male.

Genes annotated directly (2):
- Amh (anti-Mullerian hormone): ISO from CTD; ISO from OMIM; ISO from ClinVar PMID:14673134
- Amhr2 (anti-Mullerian hormone type 2 receptor): IAGP from MouseDO; ISO from CTD; ISO from OMIM; 1 more

Identifier: DOID:0050791
Synonyms: AMHR2-related condition; FEMALE GENITAL DUCTS IN OTHERWISE NORMAL MALE; hernia uteri inguinale; Persistent M?llerian Duct Syndrome; persistent Muellerian duct syndrome; persistent mullerian duct syndrome, types 1 and 2
Parent terms: is a reproductive system disease; is a syndrome; is a pseudohermaphroditism; is a 46, XY Disorders of Sex Development
